# Wolfram syndrome

Organism: Mus musculus
Source: Alliance of Genome Resources disease annotations
Evidence codes: IEA electronic annotation

A syndrome that is characterized by diabetes mellitus, optic atrophy, and deafness.

Associated genes (2):
- mt-Nd1 (NADH dehydrogenase 1, mitochondrial): implicated via orthology, IEA based on MT-ND1 (Hsa)
- Wfs1 (wolframin ER transmembrane glycoprotein): implicated via orthology, IEA based on WFS1 (Hsa), wfs1b (Dre)

Further genes annotated to more specific terms (1):
- Cisd2 (CDGSH iron sulfur domain 2)

Identifier: DOID:10632
Synonyms: diabetes insipidus and mellitus with optic atrophy and deafness; diabetes insipidus, diabetes mellitus, optic atrophy, and deafness; DIDMOAD; DIDMOAD syndrome; DIDMOADUD; WFS
Parent terms: is a Deaf-Blind Disorders; is a Hereditary Optic Atrophies; is a diabetes insipidus; is a type 1 diabetes mellitus
Child terms with annotated genes: autosomal dominant Wolfram syndrome (1); Wolfram syndrome 1 (1); Wolfram syndrome 2 (1)
